Phenotype: Enlarged tonsils
Species: Homo sapiens
Database: Human Phenotype Ontology gene annotations
Description: Increase in size of the tonsils, small collections of lymphoid tissue facing into the aerodigestive tract on either side of the back part of the throat.
Identifier: HP:0030812
Synonyms: Enlargement of tonsils; Tonsillar hypertrophy; tonsils large/hypertrophy
Parent terms: is a Abnormality of the tonsils

Genes with this phenotype in their diseases (8):
- AKT2 (AKT serine/threonine kinase 2): Hypoinsulinemic hypoglycemia and body hemihypertrophy (ORPHA:293964, very frequent)
- CA2 (carbonic anhydrase 2): Osteopetrosis with renal tubular acidosis (ORPHA:2785, occasional)
- CD40LG (CD40 ligand): hyper-IgM syndrome type 1 (OMIM:308230)
- IDUA (alpha-L-iduronidase): Hurler syndrome (OMIM:607014)
- IL2RA (interleukin 2 receptor subunit alpha): immunodeficiency due to CD25 deficiency (OMIM:606367, 1/1)
- PIK3CA (phosphatidylinositol-4,5-bisphosphate 3-kinase catalytic subunit alpha): Congenital infiltrating lipomatosis of the face (ORPHA:583097, frequent)
- PIK3R1 (phosphoinositide-3-kinase regulatory subunit 1): immunodeficiency 36 with lymphoproliferation (OMIM:616005, 1/4)
- TRAF3 (TNF receptor associated factor 3): immunodeficiency 132B (OMIM:621096, 1/1)
